# HIC2 (HIC ZBTB transcriptional repressor 2)

Organism: Homo sapiens
Source: ChEA3 tissue library, heart
Content: genes co-expressed with the factor in samples of this tissue

Co-expressed genes (299):
MEX3A, TTLL4, ESPL1, LEF1, NCAPH, GINS2, HJURP, CDCA4, KIF4A, TIMELESS, SMARCA4, ZC4H2, GINS1, GTSE1, RRM2, VANGL2, LYPD6, SDK2, CDC25A, HUNK, PAICS, CEP72, HMGA2, MSI1, CSNK2A2,
RFC5, CIT, CDC6, STOX1, DNMT3A, TMEM97, IGDCC3, CTTNBP2, CDCA8, CDC25C, EZH2, ZMYM3, UGT3A2, NINL, AFF2, CDCA7, RAN, SKP2, PAQR8, SRSF7, ZBTB39, MCM10, CSRP2, TAC3, GLI3,
FGFR3, POLE, H2AZ1, TDRP, RAD51AP1, CCDC34, HASPIN, CDH3, MACROH2A2, FANCA, EPHB2, FANCD2, CCNB2, IGF2BP2, DTL, KDM2B, NRP2, TYMS, RPL6, KDM6A, FBXO5, PLPPR5, BTF3L4, ALDH7A1, SINHCAF,
KIF24, CCNA2, RFWD3, CHEK1, PRIM1, NLGN3, ZNF695, FAM89A, SMC3, NPM1, FOLR1, FOXM1, GPR19, DCLRE1B, ZNF608, MCM6, SKA1, SOX11, SACK1H, KDM1A, GYG2, CCNJ, CDK4, HNRNPUL1, BMPER,
MYBL2, BCL9, USP42, TCF3, NUP210, SPMIP5, CELSR3, NONO, APEX1, CDYL, SRSF2, EXO1, SSBP3, AUNIP, SRC, SLC2A3, MASTL, PRR11, NEMP1, MIS18A, SHROOM2, SKA3, ZNF689, LMNB1, DDX11,
SYT10, SENP1, SPDL1, ZNF48, CDCA3, FERMT1, SMARCD1, EFNA4, DUSP12, ZBED4, TRIM71, SLC25A13, RMI2, MND1, FADS1, NOS1AP, HMGXB4, CSE1L, ZWINT, SGPL1, ZNF93, NUP50, ISL1, KHDRBS1, RPL15,
SAP130, SNRNP200, SERINC5, TCERG1, ZNF516, RFC3, FANCI, HAPLN4, ALX1, ELOVL6, DEPDC1B, PLAGL2, CACNG4, SLBP, CCNB1, SLC4A8, YWHAE, DDIAS, BUB1B, ZFHX2, ARHGAP19, SDK1, INAVA, AUTS2, SMARCC1,
CGNL1, HS3ST5, MAP3K9, DUSP6, CCT2, JPT2, CTCF, RP11-175P13.3, LRRTM1, UGT3A1, P3H2, AURKA, HACD3, DPYSL5, CELF1, CGN, SPAG5, HNRNPD, HMGB3, TENM3, RAD54L, TSPYL3, CTSV, BORA, INCENP,
MINAR1, CPAP, SET, TBX4, KIF23, RAD51, NUCLEOLINP1, ACP3, NCCRP1, KIF5C, GLI2, ZNF280B, ARID1A, TRIP13, UMPS, PNN, RP1-27O5.3, TRIM24, KCTD15, LRRN1, DBF4, CDC45, LRIG3, LAMA1, ARHGAP42,
SRSF3, NKAIN1, ASH2L, WFDC2, PHGDH, MTF2, TET3, RRP1B, NETO1, PSTPIP2, C1orf226, POLD3, RACGAP1, CBX1, SPRING1, STIL, SV2A, RUBCNL, MSH6, TDP1, KRT8, PROM1, RHNO1, NOL4L, AMER3,
KRT19, SACK1D, HDAC2, NUCLEOLIN, ARID3A, PATZ1, ACVR2B, LSM14A, SALL4, ZMYND8, COL2A1, NEO1, KEL, DLGAP5, ZNRF3, LRRC4, MSX2, PASK, ST8SIA3, GEMIN4, VWA5A, SEPTIN3, RNASEH1P1, ZNF195, TCF7L2,
NELFA, PPAT, SAE1, POLA2, KIF18A, MDK, PARD6G, PRDM6, ALG8, TGIF2, WDR86, FLVCR1, NR6A1, CDCA5, UBE2R2, FIRRM, DLG5, PHF21B, KIF20A, SRSF12, TMEM88, SALL1, KPNA2, AMHR2
